# synaptic vesicle localization (GO:0097479)

Organism: Caenorhabditis elegans
Source: WormEnrichr library GO Biological Process GeneRIF Predicted zscore
Set type: genes predicted for the term from their co-expression with genes already linked to it

Genes (200):
tag-180 max-1 zfh-2 rhgf-1 kcnl-1 syd-1 camt-1 unc-49 acy-1 ilcr-1 daf-5 dop-5 nep-21 sad-1 mgl-3 unc-7 wdfy-3 tom-1 gar-1 Y64G10A.7 dop-2 hif-1 cdh-1 hda-4 lge-1
unc-25 marc-5 T12A7.2 gar-2 grk-2 exp-2 jph-1 K09F5.6 ZC581.9 W05H12.1 unc-2 lin-59 sma-9 dgk-3 slo-1 ida-1 olrn-1 apt-9 sul-2 mig-39 unc-80 H11E01.3 Y73F8A.5 rimb-1 cla-1
mec-1 clip-1 dyn-1 arcp-1 unc-79 dgk-1 unc-9 mpz-1 rgs-6 F32B5.7 lgc-56 ZK265.7 unc-77 bam-2 srsy-2 cab-1 F28E10.1 nhr-1 lim-9 eat-4 unc-73 unc-58 K05F1.6 T13H5.1 frm-8
amt-3 glr-1 jip-1 B0198.3 kvs-3 snt-4 pde-4 F54G2.1 cfi-1 F21D12.3 sipa-1 frm-3 fmil-1 rbf-1 gfrl-1 C29H12.6 unc-16 kin-1 gpr-158 lin-14 unc-44 unc-14 glc-3 H10E21.5 ptp-3
rpy-1 gpcp-1 kcc-2 acy-2 unc-10 ckr-2 nlr-1 unc-36 dgk-5 pll-1 cha-1 pitp-1 unc-70 qui-1 twk-39 unc-103 plx-2 egl-19 gbb-2 gbb-1 nrsn-1 tyra-3 egl-8 dmsr-8 unc-31
ubc-17 lfi-1 glr-5 C03H5.6 trk-1 che-3 sol-1 tmc-1 clh-2 unc-43 lad-2 ptp-1 madd-4 prhg-1 unc-1 cdka-1 shl-1 dmsr-1 trp-2 rga-6 Y54G2A.26 tpa-1 aex-3 DH11.5 tax-6
twk-2 jac-1 unc-13 pdfr-1 C26D10.6 T28D6.4 cpna-5 F10E7.9 nca-2 cest-19 abts-3 gpa-7 rpm-1 che-12 ccb-1 mgl-2 ZK287.1 pghm-1 nep-11 lev-10 ptl-1 T28D6.5 lgc-39 scd-2 seb-3
egl-2 unc-41 egl-10 klp-4 nep-26 inx-1 kcnl-3 mfsd-6 tbc-16 ncx-4 unc-53 npr-2 syg-1 pde-1 nrx-1 plc-1 jnk-1 unc-64 unc-104 lin-2 slo-2 unc-18 tbc-8 zoo-1 bug-1
